Organism: Gallus gallus
Source: Gene Ontology annotations
Aspect: cellular component
Evidence codes: IBA biological aspect of ancestor; IDA direct assay; IEA electronic annotation; ISS sequence or structural similarity

Genes annotated directly (3):
- NRP1 (neuropilin 1): located in, IDA (part of spinal cord lateral motor column; part of motor neuron; part of spinal cord medial motor column; part of motor neuron) PMID:18039974
- EXOC4 (exocyst complex component 4): is active in, IBA | located in, IEA
- ZFYVE27 (zinc finger FYVE-type containing 27): is active in, IBA | located in, ISS; IEA

Genes annotated directly: located in, IEA (5):
- LAMP5 (lysosomal associated membrane protein family member 5)
- EXOC7 (exocyst complex component 7)
- FLRT3 (fibronectin leucine rich transmembrane protein 3)
- TRPV2 (transient receptor potential cation channel subfamily V member 2)
- GAP43 (growth associated protein 43)

GO term: growth cone membrane
The portion of the plasma membrane surrounding a growth cone.
Identifier: GO:0032584
Parent terms: is a cellular anatomical structure; part of plasma membrane; part of growth cone
